# PD233211

Organism: Homo sapiens
Source: Probes & Drugs

Targets (9):
- ALDH1A1 (aldehyde dehydrogenase 1 family member A1): biochemical pActivity 4.75
- FFP: biochemical pActivity 4.55
- HPGD (15-hydroxyprostaglandin dehydrogenase): biochemical pActivity 4.95
- L3MBTL1 (L3MBTL histone methyl-lysine binding protein 1): biochemical pActivity 4.45
- LMNA (lamin A/C): biochemical pActivity 4.5
- MAPK1 (mitogen-activated protein kinase 1): biochemical pActivity 4.95
- MAPT (microtubule associated protein tau): biochemical pActivity 4.6
- RORC (RAR related orphan receptor C): biochemical pActivity 4.9
- SKA: biochemical pActivity 5.42
